HSPB7 (Homo sapiens): relations recorded in MSigDB transcription factor motif sets

HSPB7 has its expression controlled by ESRRA; JUN; MEIS1; SP1; STAT4; VDR; ZBTB18; ZIC3.